Internal Carotid Artery Thrombosis
Homo sapiens, DisGeNET, curated associations

UMLS: C0750990
Class: Disease or Syndrome

Associated genes (4):
- SERPIND1 (serpin family D member 1): score 0.30; CTD; 1 papers
- ITGA2B (integrin subunit alpha 2b): score 0.30; CTD; 1 papers
- ITGB3 (integrin subunit beta 3): score 0.30; CTD; 1 papers
- KLKB1 (kallikrein B1): score 0.30; CTD; 1 papers
